GO term: positive regulation of telomere maintenance
Species: Danio rerio
Database: Gene Ontology annotations
Description: Any process that activates or increases the frequency, rate or extent of a process that affects and monitors the activity of telomeric proteins and the length of telomeric DNA.
Identifier: GO:0032206
Synonyms: up regulation of telomere maintenance; up-regulation of telomere maintenance; upregulation of telomere maintenance
Parent terms: is a regulation of telomere maintenance; is a positive regulation of DNA metabolic process; is a positive regulation of chromosome organization
Regulates: positively regulates telomere maintenance
Child terms with annotated genes: positive regulation of telomere capping (1); positive regulation of telomere maintenance via telomere lengthening (1)
Aspect: biological process
Evidence codes: IEA electronic annotation

Genes annotated directly (1):
- slx4 (SLX4 structure-specific endonuclease subunit homolog (S. cerevisiae)): involved in, IEA

Further genes annotated to more specific terms (2):
- atm (ATM serine/threonine kinase)
- tnksb (tankyrase, TRF1-interacting ankyrin-related ADP-ribose polymerase b)
